Adipocytokine signaling pathway
Homo sapiens, miEAA, miRPathDB KEGG mature

microRNAs (23):
- hsa-miR-125a-5p
- hsa-miR-125b-5p
- hsa-miR-126-3p
- hsa-miR-1298-5p
- hsa-miR-184
- hsa-miR-196b-5p
- hsa-miR-19a-3p
- hsa-miR-200c-3p
- hsa-miR-203a-3p
- hsa-miR-208b-3p
- hsa-miR-223-3p
- hsa-miR-23a-3p
- hsa-miR-26a-1-3p
- hsa-miR-299-3p
- hsa-miR-29b-3p
- hsa-miR-33a-5p
- hsa-miR-33b-5p
- hsa-miR-34a-5p
- hsa-miR-3658
- hsa-miR-3678-5p
- hsa-miR-451a
- hsa-miR-708-5p
- hsa-miR-892b
